# Golgi trans cisterna

Organism: Bos taurus
Source: Gene Ontology annotations
Aspect: cellular component
Evidence codes: IEA electronic annotation; ISS sequence or structural similarity

The Golgi cisterna farthest from the endoplasmic reticulum; the final processing compartment through which proteins pass before exiting the Golgi apparatus; the compartment in which N-linked protein glycosylation is completed.

Genes annotated directly (4):
- YIPF6 (Yip1 domain family member 6): located in, ISS
- B4GALT1 (beta-1,4-galactosyltransferase 1): located in, ISS; IEA
- YIPF1 (Yip1 domain family member 1): located in, IEA
- HID1 (HID1 domain containing): located in, IEA

Further genes annotated to more specific terms (1):
- ST3GAL1 (ST3 beta-galactoside alpha-2,3-sialyltransferase 1)

Identifier: GO:0000138
Parent terms: is a Golgi cisterna
Child terms with annotated genes: Golgi trans cisterna membrane (1)
